SNU886
Homo sapiens, Harmonizome dataset DepMap CRISPR Gene Dependency

cell line derived from liver (Cancer Cell Line Encyclopedia)

Link: https://depmap.org/portal/cell_line/ACH-000316
Set type: cell line
Association: gene-cell line associations by sensitivity of cell line to gene knockdown
Measurement: relative cell proliferation

Genes (810):
FRMPD4, SLC5A11, CD33, ZNF780A, NDNF, AHSG, SLC2A4, OR10J1, DEPDC5, ZNF671, TMEM171, LILRB1, SEZ6L, FRMD8, ING2, ZNF582, BTBD2, CNDP2, PLA2G2F, CFHR2, RASGEF1C, CCDC102B, ZNF585A, LIMS2, TPPP3,
KICS2, ATP10B, PXT1, EXOC3L2, MLH1, SQSTM1, FUT8, RAB20, ANO9, VIT, ZSCAN10, DCT, HSBP1L1, WNT10A, MS4A10, RANBP17, MYEOV, PLCL1, PPP2R5D, CNPPD1, GAD2, SZT2, HLF, TMC3, ECI1,
RSPH3, DNPEP, SNX24, CTTNBP2, SLC25A34, OR14I1, PYROXD2, PCYOX1L, CACNA1D, CLIP3, OR1N2, FAM3A, NDST1, NLRP12, TSTD1, SCGB3A1, VWA7, C19orf33, ZBED4, AIG1, SERINC2, ZNF280A, ZNF404, SOHLH1, ADGRG4,
ETNK2, RHOU, ERI3, SEPTIN4, FNDC9, IHO1, KRT77, FAM110C, OR5V1, TLX3, CBR4, DYNC1LI1, PCGF5, CD209, NEBL, ABCB11, SEPTIN12, TEK, GPRC5B, SPARC, VASN, CCDC183, SLC25A4, CKAP4, AKAP8L,
FOXA2, SAMD10, AKR1C2, SLC35D4, CARD10, TTC32, RUFY1, CDSN, SRGAP1, TMEM240, ARHGAP36, LRCH3, KRTAP4-6, TRPV3, MUC5B, ALOXE3, E2F5, FCGR3B, TP53BP1, TUSC3, KLHL14, IFNA4, BATF2, ITGB3, SH3GLB2,
CREG2, MANBA, LRRC63, CCNJL, ATP9B, ZNF346, RSPH4A, SSR3, NLRC5, MACROD1, PURB, PLEKHG4, ACTA1, ASAP3, HPGD, CLEC10A, GABRP, HES7, SRRM4, ZNF697, ASRGL1, ICMT, NAGLU, DYRK3, CCSAP,
ZNF334, C16orf96, GSG1, SRR, MAP3K20, LCNL1, CORO1B, MMEL1, ZNF584, THSD4, CSNK2A1, ZNF557, TMEM63C, ZNF142, TBC1D12, PPL, CES3, C9, COPRS, FANCE, TXNDC17, PPP2R5C, ANKRD40, SRXN1, OTOP2,
BANK1, SGSM2, CA7, RASGRF1, NUTM2G, TMEM184B, HES3, CMKLR2, ASGR2, GRIN3B, C22orf39, C1orf216, PSPN, HES5, SYNJ2BP, ZNF610, TERT, MCRIP2, TM9SF2, DNMT3A, ZDHHC12, PPP1CC, TTC8, FAM167B, CFAP70,
KLHL40, SYTL4, UBE2A, SUMO3, CYBA, OR8U1, FGD6, B4GALT3, GALR3, DPYSL3, STK35, CCDC71, GJA4, GUCY1B1, OSBPL5, CRB2, P2RX1, SHCBP1, LARGE1, NKX3-2, CRIM1, UBXN2A, THAP12, TOLLIP, CCNF,
ZNF704, TRHR, ZNF765, USP6, ILRUN, THADA, PDK4, VPS35L, OLA1, LRRC8D, PRCP, AP1M2, GAP43, EID3, GLI3, KCNB1, SEPTIN3, ETFDH, GNB2, CERKL, TRPM6, GOLGA4, RAB29, P2RY1, NUDT14,
UBOX5, SMURF1, SELENOV, LHFPL4, FBN2, VASH2, HSPB9, TULP3, TFF1, RAET1G, CPLANE2, ZNF507, HHIPL1, PCDHA3, SLF2, FNDC11, DAAM1, ANKRD29, ADAMTS9, CLEC12A, SLC4A10, ZNF350, CCDC28B, BTBD17, ANKRD34A,
SEL1L2, SRARP, CCDC22, KRT40, CDK2AP2, TUBA4A, C2orf69, NR4A1, DNTT, CHRNA4, RPL10L, TOR4A, SLC29A4, GADD45B, GFY, PLK3, CLMB, CREBRF, DPH7, PRTG, FSD1, PTGES2, ZNF589, PLA2G6, KRTAP10-10,
KLK12, PLEKHH2, MPEG1, TMEM216, HPS4, RNF7, SESN2, RBM47, ARHGEF15, WNT9B, FGD2, SCRG1, NLRP6, COMMD5, C5orf15, LILRA2, CLDN9, NTMT1, SYT1, OVOL1, IRF2BP2, AARSD1, MAL, SHD, SETX,
ZACN, JMJD8, FGFR1, AFG1L, ELAPOR2, CERT1, LIPG, ARL4C, SP110, EME1, RELB, GPR183, UBAC2, DNAH14, R3HDM4, NECTIN3, PRNP, KIF26A, AASDHPPT, MS4A15, TUSC2, LAMB2, PTPRU, GRM6, FAM229A,
DNASE1L3, ATP13A4, CRYBA4, EGLN1, LACTB2, DENND11, UGT1A8, TEX26, AMELX, FAM76A, GOT1, COMMD9, TRAF7, ATP1B4, PALLD, GANAB, FOXN4, SLC27A1, KLF11, FAM110D, TCEANC, APOL3, SLC39A4, DYNC1LI2, TIA1,
ZNF547, P2RX7, SUSD2, KRTAP20-3, PGAP3, FEZ1, CFP, CYTL1, MUC21, MTF1, BCKDK, CMKLR1, RUFY3, OR5AU1, NKG7, FZD8, CPEB4, FOSL2, COX7A1, DCAF17, COG5, RHBDL3, KIFC1, SERPINA4, FEZF2,
PPP1R26, DTHD1, ADAMTS12, CCT6B, GYS1, ETV7, GAS7, WFDC6, UBE3C, LRRC34, F2R, MTA3, OR1D5, GARIN5A, SLC26A4, CASP14, KIAA1586, HEXD, CNPY1, MFHAS1, IBTK, PAXX, LTN1, CAPN15, IER3,
NCKAP5, SPACA1, TCF24, ZFP57, TRIO, STAP2, COL28A1, EXT1, ATL3, TMEM178A, MIDEAS, PAN3, MYG1, CARNS1, PTGS1, HSPA4L, C8orf48, WASHC5, FZR1, SYCP2L, TNFRSF8, AGTRAP, ADIRF, TP53I13, ATP6V0E2,
PITPNM1, TNFAIP2, CNTFR, SMIM22, BCL3, OTOG, RC3H2, SPHK1, KCNA5, ZNF683, GRID2IP, FAM149B1, LDLR, TTC9, C6orf118, LONRF3, DVL2, CDH17, EPN3, FBXL2, NOTUM, PLEKHG5, DEFB110, SPRR4, STK16,
UPK3A, RASSF8, ABHD15, FGF19, LARP6, TJP2, FBXO24, SLC35E4, RAB26, KCNQ1, KRTAP5-2, CLPS, MLPH, C19orf84, NEK8, DUSP12, STAT1, CGB7, MUCL3, GABRG1, RNFT2, SLC12A5, FAM217B, INPP5F, TVP23A,
NEK10, TSPAN4, GSPT2, BARHL2, ALAS2, RAB11B, INKA1, SLC35B2, PRKD3, C1orf56, SYT12, RAB34, NCF4, INCA1, FBXO41, WDR72, TRIM31, MCF2L, PPP1R36, PAQR4, PABPN1L, ATP6V1G2, PLAGL1, CDRT15, SCNN1D,
PDCD2L, CYP27B1, CSKMT, CD8A, PIGC, VAT1L, DIPK1C, KCNK7, SUSD5, TAS2R40, PAK2, RETREG1, GCG, TSC22D1, CSRNP3, PFDN4, ATP6V0D2, TGFB2, LAP3, AXDND1, PARP10, ZFR2, LYVE1, KLHL28, PRPF40B,
IGFBP3, XYLT2, CCDC33, HNF1B, LYPD2, FAM89B, DGUOK, CLEC4C, BSN, RGS14, GGH, PRM1, LRRC61, CX3CR1, SYDE1, F9, SCUBE2, QRFP, KLK8, ADGRL1, DOK7, LRP1B, LGALS3BP, DRD2, PCDHB12,
HECTD1, SPINT4, IL4, FASN, OXLD1, HECTD2, TRIP4, FUNDC1, ISM2, RDM1, SLC22A2, C1orf116, ZIM3, ZNF670, NAGPA, MT1F, EPCIP, MICU3, PIK3IP1, GNPDA2, SLC45A3, PIGS, TGIF1, GP5, OR2A14,
KRT32, MPHOSPH6, SPAST, ADAT2, ARHGAP25, H1-1, TFAP2E, XPNPEP3, ACACA, ADRA2B, GALNT9, CADM1, GRAMD1B, WNT4, TBC1D28, INO80C, SLC25A1, KLHL27, ZMYND19, RBP5, CHST14, ZC3H7A, DLX1, KRT85, HTR1F,
COQ6, MEP1B, WNT5B, PARP2, ATAD3C, ILKAP, METTL8, MARK3, MAP3K12, STAC2, LMTK2, LRRC4B, RHPN1, KRTAP20-1, SIDT2, EBF2, NBPF3, KCNAB1, IL2, NAPRT, CCDC6, STK11, KRABD2, SAXO4, PARPBP,
BRINP2, ELMO2, EMC8, HDAC5, SERHL2, PROM1, PIP4K2B, TNFAIP8, COL4A1, ALG10B, SLC49A4, CYP19A1, BLOC1S6, OR2A12, NCOA6, CFAP46, TMEM165, HIP1R, SHF, KIAA0408, TMEM179B, SAC3D1, CIB2, OR6K2, COMMD10,
C1QTNF12, SPEM2, PPP1R3B, DIPK1B, OS9, PC, DENND2A, STARD6, KIF1B, KIFC2, GLB1L2, KCNA7, ABCG8, ANKRD13A, SYNJ2, FAM167A, TUBB2B, CASQ1, HS2ST1, SAMD4B, PCDHGA9, SLC4A1AP, FAM89A, TYROBP, ZNF324,
ODR4, UQCC1, PRM2, DACT2, CA9, ST8SIA4, SYNDIG1, SMG8, CAPG, UCK1, BTNL3, UPK2, TSPYL5, BICC1, DTX3L, OAZ2, ACSS2, NME2, NKTR, IL36G, CTRB2, ASB16, UVRAG, ATXN2L, ZNF813,
ARHGAP30, DACT1, LEMD3, PF4V1, SOS1, ARL10, KIF7, SIRT4, COL12A1, TMEM151B, LMBR1L, STC1, RIMBP3, TRAF4, GOT2, SPRY3, TMEM39B, OSR2, LIPF, CDK13, OR5T3, TTC21B, OR5L2, ANKMY1, TEAD2,
FAM131C, SV2C, MYL6B, ESYT3, GNB1, TEX11, FOXI1, ITK, LRIT3, PGLS, OSBPL8, WASHC2C, ZNF471, SOAT1, SPATA33, TOX4, SIMC1, IFT172, ENSA, PARM1, CLDN2, IMMP1L, IDI2, PADI4, PNPLA7,
SHISA4, TSNAXIP1, KPNA5, MTAP, BBLN, ZNF473, IL5RA, RECQL, RNF44, HPS6, USP40, NAF1, HMGCS2, DCC, RSAD1, PDLIM2, SCUBE3, ACYP2, STAB2, CPEB3, AJM1, SLC16A8, ZNF845, ZNF865, IRF3,
MIXL1, ADRA1D, DUSP3, WDFY3, SERPINB10, HOXA11, MYRF, TTN, HBD, EIF3K
